Organism: Homo sapiens
Source: Harmonizome dataset Reactome Pathways 2014
Set type: pathway

Genes (118):
ALG1, ALG10, ALG10B, ALG11, ALG12, ALG13, ALG14, ALG2, ALG3, ALG5, ALG6, ALG8, ALG9, B4GALT1, B4GALT2, B4GALT3, B4GALT4, B4GALT5, B4GALT6, CALR, CANX, CMAS, CTSA, DAD1, DDOST,
DHDDS, DOLK, DOLPP1, DPAGT1, DPM1, DPM2, DPM3, EDEM1, EDEM2, EDEM3, FUT8, GANAB, GFPT1, GFPT2, GLB1, GMPPA, GMPPB, GNE, GNPNAT1, LMAN1, MAGT1, MAN1A1, MAN1A2, MAN1B1, MAN1C1,
MAN2A1, MAN2A2, MANEA, MCFD2, MGAT1, MGAT2, MGAT3, MGAT4A, MGAT4B, MGAT4C, MGAT5, MLEC, MOGS, MPDU1, MPI, MVD, NANP, NANS, NEU1, NEU2, NEU3, NEU4, NPL, PDIA3, PGM3,
PMM1, PMM2, PREB, PRKCSH, RFT1, RPN1, RPN2, SAR1B, SEC13, SEC23A, SEC24A, SEC24B, SEC24C, SEC24D, SEC31A, SLC17A5, SLC35A1, SRD5A3, ST3GAL1, ST3GAL2, ST3GAL3, ST3GAL4, ST3GAL5, ST3GAL6, ST6GAL1,
ST6GAL2, ST6GALNAC1, ST6GALNAC2, ST6GALNAC3, ST6GALNAC4, ST6GALNAC5, ST6GALNAC6, ST8SIA1, ST8SIA2, ST8SIA3, ST8SIA4, ST8SIA5, ST8SIA6, STT3A, TUSC3, UAP1, UGGT1, UGGT2

Gene set: Defective MPDU1 causes MPDU1-CDG (CDG-1f)
